Transcription factor: ZNF20 (zinc finger protein 20)
Species: Homo sapiens
Database: ChEA3 tissue library, upper GI
Content: genes co-expressed with the factor in samples of this tissue

Co-expressed genes (300):
RPS2P39, AC004754.3, PPP1R8P1, UBE2CP1, RP1-199J3.5, DIRC1, CXXC1P1, RP11-161H23.10, IL12A, RPL29P3, HES4, OR1J1, RPL36AP13, MKRN5P, ZNF749, MCRIP2P1, TMEM177, PABPC1P4, HACD1, FGF20, RP4-581O6.1, SUCLG2P2, RP11-511H9.3, AC093106.4, MTND2P8,
MTND4P13, RP5-890O15.3, AC010646.3, RP11-476B13.2, NIPA1, FAM197Y9, ZNF680, SNURF, CBX1, SYT10, ATP23, SNRNP48, CTD-2287O16.1, TZMP1, RAB38, MUTYH, RP11-308D16.2, PNMA6A, GYPE, RWDD1, METTL18, AC005300.5, ATP5MC2P1, AC093698.1, WDR93,
KLKP1, ARL8B, TNFRSF6B, GFRAL, RP11-302F12.1, RP11-1099M24.8, RPS2P6, AC136616.1, RPS14P8, PRKD1, ZNF728, TNFSF4, MEA1, AKAP10, BRI3BPP1, CLSPN, ADAMTS7, UBE2SP2, STS, SNX31, NYNRIN, TSSK3, RP11-267M23.6, WWOX, RP11-480N24.4,
ZNF213, MARCHF1, ATP5MG, CHRNB1, DMC1, ASB14, ZNF385D, TFPI2, ZNF831, ZNF805, RPL5P12, FZD3, UBE2J2, ARL6, FGFBP3, DENND2A, AC069257.6, DTL, RPL17P41, POPDC2, MTCO3P12, FRG1HP, NLGN4X, ZBTB17, RNF145,
RPS4XP19, CH17-264B6.3, CIROZ, NUDT12, ZNF98, RP11-529A4.7, CSF1, RP11-529H20.3, RP11-334L9.1, RP11-777B9.4, RP5-1198O20.5, CTC-454I21.3, RCAN2, HOXB8, RPL7AP71, MSC, BRMS1L, RP11-170M17.2, RP11-763B22.3, AC005176.2, RP11-390M11.1, SLC35D4, ABCG5, ZBED5, MRPS31P4,
CTC-425K20.1, RP11-70F11.2, HOXA4, ZNG1F, RP11-47F1.1, RPL21P23, AC006445.6, RP1-99E18.2, DHX29, TNFRSF11B, RP11-6C10.1, NOC4L, TAS2R10, NSUN5, COL9A1, RP4-640E24.1, PTGR2, WDR7, LAT, WASH4P, PWWP2A, TBCAP2, CEP63, CTC-232P5.4, RP1-228H13.1,
AC009362.2, MTATP8P2, RPSAP52, TEX15, SNAI2, THAP2, FUZ, RAB4A, WNT11, CXCR5, HNRNPA1P55, LGI1, RP11-553N16.1, ANKLE1, AP3B2, B4GALNT4, FZR1, TMEM219, CWC22, DDHD2, ELOBP1, OCEL1, CMKLR1, DMBX1, COG1,
LRRC28, ATP6V0C, AC079250.1, RRP15, AGBL5, CTD-2158P22.4, SNHG28, IMMP1L, ZNF101, PAQR6, TIMM17B, DCPS, RPL21P111, RP11-220I1.4, CLDN22, CADM4, TBCC, YAF2, LSM5, LYL1, AC104451.2, CD209, SLC10A7, FOXD4L5, LRRC37BP1,
CTRL, ZSCAN26, KRCC1, ZNF230, DNAJC15, ARMCX1, PABPC5, MRPL51, RP11-49K24.6, PAK4, GABARAP, ZNF529, ITGB1BP1, ZNF492, RP11-402J6.3, SNRPN, BIVM, GSPT2, LENG1, NTHL1, AD000671.6, RSPO3, NDUFS6, RP11-177B4.1, RP11-1099M24.7,
ELOB, ZKSCAN4, PCGF6, RPS18P1, RP11-1348G14.1, ZNF140, CXXC1, MTND5P10, TEFM, LRRCC1, ATP7A, CFAP36, DUSP28, BBS10, UBL5, PPHLN1, FMN2, FSCN3, RP11-80H18.3, RPS15AP1, KLHDC1, IL18BP, RP11-467L13.5, BLOC1S1, PTPN2,
LSM3, NUDT17, CYP3A4, ACOT1, SCAPER, STRA6, ZNF532, POC1A, CHD9, UBE2E2, INPP5K, CDC26, SLF1, PSIP1, DPY19L2P1, INIP, MAS1, TNR, KRTCAP2, ZC3H12D, BLOC1S2, GCNA, PNLIPRP1, FASTK, DNAJC24,
MTERF4, SLC25A42, SEC62, CENPK, EBF1, ARHGAP22, FYTTD1, CMSS1, LGALS17A, DDIT3, BCAS2P2, MUC12, RPL34P31, MRPL52, CHCHD6, GNE, PCGF3, NDUFA6, QTMAN, HMG20B, FBXO16, RTF1, ZNHIT6, SLC36A2, SVOP
